astral microtubule anchoring at mitotic spindle pole body
Nakaseomyces glabratus CBS 138, Gene Ontology annotations

Any process in which an astral microtubule is maintained in a specific location in a cell by attachment to a mitotic spindle pole body. Microtubules attach to spindle pole bodies at the minus end.

Identifier: GO:1990734
Parent terms: is a microtubule anchoring at spindle pole body
Aspect: biological process
Evidence codes: IEA electronic annotation

Genes annotated directly (1):
- CAGL0I02464g: acts upstream of or within, IEA
